# CW-2 (part 2 of 3)

Organism: Homo sapiens
Source: Harmonizome dataset COSMIC Cell Line Gene Mutation Profiles
Set type: cell line
Association: gene-cell line associations by mutation of gene in cell line
Measurement: gene mutation by data aggregation

A immortal human colon-derived cell line cell that has the characteristics: Colon carcinoma. CEA-positive, nude mouse-transplantable. (Cell Line Ontology, CLO_0050626)

Genes, continued:
LSM2, ZNF317, LZTS3, RPN1, SLC25A15, IQCF3, DRD5, KIF25, ZNF749, PCDHB16, NOL10, TBC1D22A, TRIM64B, RPS6KB2, PATL1, CNKSR1, TRIM72, HTR3A, TRIM67, SORBS2, PIR, FBXO44, TET1, SDR9C7, ARID2,
PARD3, GSPT2, LDHAL6B, TRAK1, EIF5B, SRP72, ATAD3A, PTBP3, TAFA4, SMTNL1, RPA1, ZNF208, OR10H3, SFSWAP, ZFYVE26, SOWAHB, GRIN2B, HLA-DPB1, ATG4B, OR10G2, STC2, IFFO1, LCK, LHCGR, AOC3,
ZNF248, COL9A3, ACO2, SLC22A6, RFX7, SLC25A17, PTPRN2, ICMT, AFF2, NEUROD2, SFTPA2, GABPB2, NHLRC2, AKAP11, SLC6A1, TDG, OR1L4, RPS6KL1, KCNK4, MRPL46, ATXN7L1, POLDIP3, MTMR8, GASK1B, THAP5,
TP53BP2, CEP44, DOCK10, ELOVL6, NOP2, XPO5, IRF2BP1, OCLN, ZNF783, ITM2C, ENTREP2, EXOC5, HOXB5, EGFLAM, BZW1, ZFP42, USP29, CILP2, GOLGA6L2, MAK16, RAD9B, CKAP5, ATP6V1B1, SLC25A23, PDE11A,
CLSPN, POLD4, TRAF3IP2, TNIK, PASD1, INO80D, PLEKHH1, PTDSS1, PISD, KCNH6, VDAC3, AKR1E2, GAS2L3, TNFSF11, WWC2, ADAMTS12, ZNF629, MMP16, AGO4, TMC3, UPB1, PAPOLG, GLT8D2, CRACD, FBXO9,
SSUH2, NLRP5, GABBR1, CAMTA1, DCAF12L1, FGG, PDZRN3, POLR2B, ELAVL3, CBX2, SAMD15, UBN1, KIR2DL1, TSEN2, NRXN2, RND1, MYH4, TSC1, CSAG1, CLCN7, PCDHA6, TMEFF2, SCAPER, ZFAND4, NME9,
DLC1, KRT18, SLC26A8, FCHSD2, DHRS1, PLD3, SESN1, PLPP3, RBM5, DNAH8, BTK, SRSF10, MAP7D2, SLC16A10, HCN1, SMAD7, AK9, ZNF143, BRINP3, JRKL, BCL11A, NME2P1, RAET1G, BGN, COL6A5,
PLA2G6, JAKMIP1, KCNJ12, GALNT11, NXT1, DHX38, EBF3, PCID2, SFRP1, LRP2, UIMC1, CRNN, ALDOB, SLC24A5, SETD7, PPIP5K2, PHACTR3, KHSRP, PGM1, ADD1, HPX, DLK1, PHC3, ACTR10, HACE1,
LARS2, H1-6, CARMIL2, KLHL34, FMN2, KRT6A, ITSN2, AP4B1, NOLC1, MYLIP, KBTBD12, RING1, TARS2, CFAP184, STRIP2, MIEF2, ZBTB11, PTPRF, KRTAP10-11, LSM5, TMEM131L, ZNF287, EFCAB11, TUT4, DCTN2,
PPP1R8, SNAPC3, PKD1L3, RNF149, ABCC3, NEU3, JUN, LRRC37A, PLEKHG1, TMEM9, BZW2, ANKRD17, TIE1, RARS2, FOXR2, BNIP3L, PRDM5, WDR49, MFSD6L, DDX42, RFTN2, RTN2, IFT54, EPB41L2, PCDHA13,
PPFIA3, KCNK15, ZSCAN22, ZNF134, FLT1, GPR35, TMEM106B, TCL1A, MYO1B, SPIN1, POLR3B, GJB5, TBC1D23, ZNF679, IGSF9B, DQX1, ADAMTS9, ESR1, LRRTM4, IL6R, RBPJL, SNX19, PRPF38A, COPS2, SYN3,
BRCA2, MAP3K10, ENTPD1, PTPN4, TMPO, TLL1, CDH6, SLC22A5, MYL2, CCDC68, TCHH, ZNF90, ATAT1, OPLAH, USP54, NFE2L1, CCDC27, BAG3, ZNF347, ARL5C, PAMR1, CFTR, LRRC43, CLEC12B, EAF2,
HNRNPA1L2, OR2A12, PHRF1, COX10, PSG1, NKAIN2, BUD13, PER2, LAMA5, ZNF544, TTF1, MMP2, ZC3H3, DNAH3, NBAS, VAV3, KRT83, SLC44A2, ZC3HC1, ZNF337, VWF, NUFIP2, ANKEF1, CNGB3, CMTM4,
CDCP2, HRAS, CNNM2, DPH6, HMGB1P1, RGS18, PTBP2, CCDC91, DCTN4, DZANK1, AKAP13, GTF2F2, KCNA3, ISG20L2, CD163, LCAT, MAP4K4, USP35, BMX, TASOR, PARD6B, CASS4, FIGN, NCR3LG1, CBR3,
LY75, MED16, ECPAS, KCNQ2, SH3TC1, SGIP1, EFR3B, RNGTT, ALDH1L1, SPPL2C, PRKAG1, OR1C1, PLEKHH3, OR2W1, CYFIP1, CACNA2D1, ZNF519, REM2, ZNF71, AMN1, NFKBIB, NUDT21, GSPT1, CSMD3, SLC25A5,
SOD1, HSPA12A, TMEM52, NPL, ZNF572, TPTE, ZNF121, PDE3A, ORC4, TACC3, GCNA, ARHGEF4, B3GALT4, ROBO4, COL4A6, ALDH3A2, LIG1, ACOT7, THRAP3, ZNF180, CCR7, NECTIN4, PES1, FLII, RAD54B,
MPDU1, DNM3, OSBPL6, LIMK1, UPF3A, CASP7, ADAM10, KRTAP26-1, ZNF623, ZNF7, CDH1, KIF13B, ART4, MBD6, SHANK3, RBSN, PJA1, EFNB1, HP, CACNA2D4, PRAMEF2, CEP192, EEF2K, PSD2, TMEM51,
MTHFD2, CFAP97, FGD3, IFIT2, SLC12A9, CNOT1, PTGES, PKN3, GRM1, KRT10, SIM1, FARSA, TRAF5, PTPRM, CCM2, MELK, AP2A2, CCDC42, DKC1, PYGO2, BCL2, COL13A1, FN3KRP, PCDHA7, CLCN4,
EIF2AK4, ZYG11A, FOLH1B, TMEM52B, KLHL15, VPS35, PTK7, ADCY2, UACA, PFKP, MID2, DDX52, SIRT6, C2CD5, MATCAP1, TEX2, CLPB, CETN2, FYB1, GAS2L1, IQGAP1, SLC5A10, MTMR12, OR4A15, NTRK3,
TDP1, CXCL9, AQR, ZNF549, NOL8, ATP2C2, CEP89, NUDT4, AKNAD1, DAOA, UTP14C, PALM2AKAP2, CYP4F2, POLK, KNDC1, TRAK2, DNAJB14, KNG1, E2F1, MYBL1, VWCE, HIP1, WDR35, SRPX, DPP3,
CC2D1B, TAB3, NOTCH3, METTL21C, SLC9A3, CHCHD3, COL12A1, RPAIN, SERPINA12, VGLL4, SLC38A1, HEPH, NCDN, COPG2, UBR4, MYH7, TNIP2, NSMCE1, SYCP3, MUC4, NR2C1, ARHGEF25, DUSP15, DDB1, POLQ,
B4GALNT1, RPL7L1, MTBP, MYOM1, ATXN3, ONECUT2, NOS1, DNAJC3, CCIN, TUT1, ZNF812P, ST3GAL5, NAV3, PDCD7, HDHD2, CBR4, EFCAB14, ANXA3, DDX1, SERBP1, L2HGDH, GARRE1, MYO5B, RPH3AL, PDE4C,
OTUD6A, U2SURP, DYM, CNTN5, BICRAL, PCDHGA2, CDH2, PCDH17, HIC2, SLC39A1, PLXNA1, PPWD1, ANAPC4, BAZ2B, DOK2, MYH8, LBP, EPN1, KIF1B, PTTG2, GAPDH, RAP1GDS1, PHF6, RELA, ENTPD5,
IQSEC1, ZFHX2, OR5K1, PTER, ZNF420, EHD4, NLRP14, PLOD1, SLC1A4, NNMT, ACTRT2, TMF1, EBP, GRK6, MCF2, GPR68, MPHOSPH10, ZNF382, CCT6A, DGCR8, ERLEC1, ITGAM, MYO10, TIMELESS, SIRT7,
FAM169A, PLN, CELF5, ZNF680, SYT10, FAM8A1, UPF1, KLK4, MTSS2, ZNF263, WHAMM, NBR1, NPY1R, AMER3, UFSP2, PLD1, OR4M1, NOTUM, PECR, CACNA1H, GC, SLC38A12, ANKMY1, DEF8, PSME1,
TRAPPC8, CDCA2, INPP5F, SPTAN1, VPS13A, SPATA31A6, RRN3, MAMDC4, USP14, NAA35, MDN1, SLC44A5, CTDP1, ANXA7, AADAT, SORL1, AHNAK2, OXA1L, PREPL, DISP1, CORT, SIKE1, LARP4B, NUP210, ACAP3,
ZDHHC7, ARHGAP6, TERF2, KBTBD13, PAK5, RGL4, LIPE, KCNB1, PLXNC1, FBXL13, C3, PRF1, ADPGK, TSPYL4, NCOA3, PREX2, DERL3, TRAPPC12, IFT88, LILRB1, C4A, STX18, UBQLN3, CALR3, ERCC6L,
RC3H1, PLCH1, CLDN15, KAT7, CREB3L4, TRPM2, MTMR9, PCDHGA8, CLK4, POLR1G, PRUNE2, RIOK3, FGD6, USP21, NDUFA10, STRN4, CNNM4, NEXMIF, HSPG2, INTS9, ACSF3, ELMO3, FBXL4, CAT, ZNF773,
NUFIP1, CD200, ZNF624, NWD1, GRHL1, TUBD1, DHCR24, PKHD1L1, NRG3, ITCH, USF3, C1QC, NUDCD1, SLC22A7, CDC50A, OPN3, SLC6A19, CHCHD4, SACS, KLHL3, GFER, FBXW7, TRAM1L1, HIPK2, MGAT5,
MVK, NOC4L, USO1, NR1H3, RMDN2, ERRFI1, GRIN3B, AMELX, IGHV1OR21-1, RABGAP1, PPTC7, MTA1, GGA2, DNAH11, TMPPE, TMEM213, GALK1, LTBP4, HRH1, LRRTM1, RPTN, SARM1, UGT2B10, NUAK1, OR2AP1,
OR11A1, SMARCAL1, PLA2G5, SLU7, THBS1, HPS5, TPRN, FAR2, UBR2, OR56B4, EPHA5, RTN4RL1, PPM1D, EFR3A, ATG16L2, GABRQ, HMGXB3, LILRA2, DOCK8, ZNF23, ZNF43, ULK1, CERT1, FAM184A, EHMT2,
TIMM44, SI, KLHL28, VSIG4, EML4, MRE11, CCN4, ANKS1B, HOXC6, D2HGDH, BTBD19, BCL2L14, OR5AS1, TLX3, SSTR1, CCN3, EXOC3, BRAT1, SPATA31D1, PML, BRD8, CAPN1, SRSF7, RTP2, RAPGEF5,
ZNF354C, YDJC, PPARD, OR2T4, MIPEP, SDR16C5, FAT4, TYK2, ZSWIM5, SACK1F, BCL7C, B4GALNT3, FBLN2, PDS5B, EPHA4, POSTN, ZNF362, BTAF1, ACER2, SLC41A1, EGFL8, CYP27A1, CBS, HLTF, PIK3CA,
CPEB1, BRAP, PHF3, PRR21, KLHL22, ATP1A1, CCDC88B, FBN1, ABHD3, ANKRD13A, MBOAT2, CTSD, GPX5, TRPM5, LRTM2, CCPG1, DALRD3, MCM8, PSG2, APLNR, DENND1C, FNDC3A, RAG1, STRC, LRP12,
NR1D2, C6, METTL5, SEMA4F, ZMYND12, ACTR1B, ADARB1, KRT77, KDM5B, RIC8A, SATL1, KLHL9, CMYA5, HBE1, RBM47, RFX3, DHX32, ARNT, MPP2, COL4A4, TENT5D, ITGA5, MTO1, CKLF, IFT70A,
INTS7, ZMYM3, SLC33A1, USP49, IDE, DGKB, KIDINS220, LOXL2, ZNF700, WRAP73, RINL, IL23R, UTRN, OGDHL, SBNO1, SLC17A6, EEF1A2, AQP3, SLC38A2, CDH10, ZNF142, DSC2, RANBP2, ZNF705G, FSIP1,
AUNIP, SLCO4C1, IGSF22, DENND2B, CABYR, GATAD2B, NCOR2, KLHDC8B, SGSH, EPHA6, WFDC5, TG, MYOG, LBX1, SCN5A, DNAJC14, YKT6, TRERF1, STAG2, BRD1, IGSF9, MOB1B, SNX4, GRIP1, MAN1A2,
VASH1, SFI1, SIX2, OR51B5, SENP7, OR52B6, FAM120B, MTHFD1L, ATP11B, PCSK5, PAX6, IDH2, TBC1D9, PRTFDC1, NSUN5P1, MPRIP, COX4I1, LIPA, C2CD2L, TLK2, DVL1, PCDHGB7, CLEC16A, CCDC160, STYK1,
TANC1, NIBAN1, TFAP2D, STAU2, B3GNT5, IL10RA, FREM2, MAN2B1, COL5A2, HIVEP1, TUBA3C, CRPPA, TMEM59, INHBA, SZT2, PCED1B, FBXO22, SSU72, ZNF277, KCNH7, TAX1BP1, MFAP3L, THADA, DGAT1, TNRC6A,
TECRL, BOD1L1, BOC, CRP, ODAD2, XDH, NIPBL, EI24, UGT2B28, CSTF1, INPPL1, GPR107, DNAJC11, GLI3, SEMA6A, HTR2C, TBCB, CAPRIN1, TTLL11, CAMK1D, DYNC1I1, EXOSC10, XRN1, GJA10, IFI16,
TRIM40, IAH1, KCNJ4, SKP2, TRMT2A, PYHIN1, DDX50, MAML2, LMOD3, MIB2, ZNF716, KLHL32, COQ5, G6PD, IGDCC3, TPI1, FBN2, PCDHB15, ADAM33, DBF4B, UBAP1, HEATR5B, LRRC14B, HEG1, ADAMTS20,
KCNIP4, EXPH5, TSR2, ADAMTS10, LRRIQ3, ZFP90, APOH, MYBBP1A, COX15, NUCB1, CFAP70, NUP107, NAB2, USP40, MRPS30, APBB1IP, TRIM38, NOVA1, BMP4, OR2AE1, USP32, GGCX, SLC6A20, C2, GABRA6,
DFFB, PPL, POP1, WBP1, RIOK2, GRIA2, ACTN4, LCP1, IYD, RALGAPB, AKT2, MROH1, XYLT2, KBTBD4, NETO2, GABRB1, NHSL1, NXPH1, SUN2, DDX43, KCNIP1, PAXIP1, FAM177A1, SPEN, PIK3R1,
TTI1, APBA1, MUC5B, UBE2D3, PIGR, BEX2, TNS2, RBM25, CLEC4C, B9D1, ZFYVE16, ARHGAP29, STK10, ZNF101, PDE4B, A2ML1, FAM24A, ZNF366, PAG1, METTL15, HTR3E, PLXNB2, CLCC1, PDE10A, MAST4,
XRCC6, PHLDB1, SAP18, ELN, VPS36, ARID1B, PLEKHG5, ST18, PIKFYVE, CCNYL3, PARP1, COL15A1, BEND2, DPP7, BIRC6, ZNF257, ABCF3, RPL3L, KPNA3, SYT15, ATP2A1, PHC1, ZBTB43, MSL1, ERBB4,
PPP1R21, ACTN2, BCKDHA, DARS2, PLCZ1, STAT5B, CABLES2, ACTL7B, PIP, ARL6IP4, MUM1, FAM90A20, IL20RA, CCDC141, TRIM36, ERAP2, RTL5, ABI3, COL21A1, MORC2, NUBP1, WARS2, NKD2, ANO4, FAM27C,
TSG101, REPIN1, SOX7, ITIH2, TMX2, CPSF7, EXTL2, ATOH1, DUSP18, TUT7, MTMR14, GABRG1, FASLG, DPP6, ELOA2, SIN3B, COL22A1, KCNH8, PLBD2, ATAD1, SGF29, FOXA1, HMGB4, KITLG, FBXW8,
PDE6A, FAM13B, PDE3B, SETD1B, LARP7, TGDS, PCNT, WNK3, HUWE1, CENPE, CARF, ZBTB24, LRRC53, BPTF, KCNV1, MAPK15, IGF1, SLC27A3, GRN, CPA2, ZIM3, SEC23IP, RHOXF1, GALNT14, EMC3,
ANKRD62, ATP13A4, NCAPD3, TMEM218, NOMO2, DCX, URB2, ZSCAN12, CACNA1C, UBR1, AIG1, HLF, NLRP6, SLC25A44, ADGRA2, EARS2, WWC3, MMP7, KCNK10, ACAN, GFRA2, PCDHGA11, TUBGCP3, TPO, NFIB,
CFH, RPL28, DYNC1LI2, POC1A, COL5A1, LMNB2, ACSM3, CLEC18B, BCL9L, MTRR, DDR2, KRT7, FBXO10, KDM1B, ABCG1, DIPK1A, BIRC7, AZI2, MARS1, FAM149A, TMPRSS11B, PPP5C, TTF2, KIF1C, ADGRV1,
CBLN2, ZNF875, TMPRSS15, GATAD2A, NCR3, CNKSR2, KIF12, ESRRB, USP45, DSTYK, MRPS9, SYCP2, ABCB6, FPR1, UEVLD, SETD4, CENPF, RAD51AP2, OR6N1, SEMA7A, SRPK2, ZNF618, HNRNPA1, SLC6A17, CHRNG,
RBPMS2, RBM15, SLCO4A1, PFKFB1, ZDHHC1, GATA1, HSD17B1, RAB33B, RELCH, ITPR1, TSPAN2, DCDC1, BST2, KATNIP, KRABD3, ASB7, LZTS1, HARS2, TMPRSS5, FZD9, ADGRL1, CCDC51, GRAMD1A, BTN3A3, DDX28,
ATP6V1F, IL1RAPL2, OTC, DNAH10, ZZZ3, LMAN2L, CS, SLC4A4, KRTAP4-11, GCM2, FAT3, APOL4, PTGER3, PSMB1, NOD2, PSAT1, PLEC, TPST2, APOL5, ATP12A, HNRNPA3, USP2, CATSPERG, H4C6, USP43,
BCORL1, KANSL2, KIR3DL2, COLGALT1, TRIM49C, RRBP1, HTR1F, MRPL38, ABCC11, FLG2, NR2F1, PRG2, LAMTOR3, TCF20, CFAP53, PCDHGB2, WWP1, ZNF536, PGRMC1, OR5AU1, TARS3, FAM131C, DLG5, YTHDF3, SPAG6,
TLE4, PRP4K, NAPB, TOPBP1, RAET1L, OR7D4, RPF1, EEF1AKMT3, DHX8, USP1, PNMA3, CLN6, DIS3L2, HTRA1, PCMT1, RIPK4, HR, ALDH6A1, NLGN2, MTMR4, CACHD1, NPC1, COL19A1, RXYLT1, LIN52,
FMN1, TTC31, KLHL26, USP9X, DNASE1L1, SMAD1, CTSL, F13A1, FANCM, NRROS, SLC49A3, COIL, SAMD14, GBP5, STRA6, KISS1R, CDSN, ACKR1, SLAIN1, DPP10, HSF5, RP1, EGFR, MGAM, POLE,
CIMIP4, OR2F2, PDE6B, KCNH5, P4HA1, CCDC144BP, FASTK, NLK, RIMS1, SCAI, SKI, IL11RA, ZNF433, RBM42, PRLR, SAXO6, MACROH2A1, TMEM196, ALOX5AP, OR10H5, THOC2, SPATA12, DCLK2, CCDC81, NUDCD3,
GRTP1, TRIM16, CSTF2T, CP, SDR39U1, KIAA1671, SRRM4, KRTAP12-3, DYNC1I2, ARHGAP42, NIPAL4, ZG16, AKAP3, P4HB, STXBP4, RNF182, SCYL3, GP2, TAF3, CCNH, ASAP1, ANKRD18B, CELSR3, SCARB2, PDLIM5,
ZNF404, NUP88, HTR3C, CADPS, MYCBP2, NRG2, OR4D9, OR6K3, FOXQ1, OPRD1, PLCB3, HIF3A, CD200R1L, ARHGAP44, NALF1, CHST15, MEGF8, FRG1, TSHZ3, HIVEP2, SSTR3, CCND2, PAPLN, ENHO, KCNK9,
BLTP1, BFSP1, GTF3C4, FBXO16, FAM81B, YIPF5, ISCA2, KCNU1, KLHL40, MRPL42, GPR132, DYSF, SFXN1, PDRG1, RPUSD4, PLCB4, ERICH1, RCC1, FCGR2A, BPI, SEC24A, APBB3, SYNPO, TCERG1L, OR1N1,
MRPL45, GFM1, CUL9, TRIM15, USH1C, ACIN1, RFX6, KLF1, DTX3, MRPS14, GLRA4, FBXO8, SHROOM3, PDE8B, MCOLN1, SPARCL1, SFMBT2, GPR161, NCAM2, RPL21, RNF144B, ANO7, OGFRL1, VN1R4, HNRNPH1,
ENO4, NONO, PARP4, IRAK4, IPO4, GPATCH2, PALS1, ZNF252P, UPP2, AGPAT4, OLFML1, ZNF606, TECTA, GREM2, MIB1, PRR19, GPR142, OR2L13, KBTBD2, PNRC1, LRRC40, LHX6, IL13RA2, MMAB, CCDC62,
LRRC24, DIS3, AK7, KRT1, SLC40A1, ALDH18A1, THSD7B, TEF, TLR4, SLCO6A1, KCNF1, PPM1M, OPHN1, MAP2K4, ANO2, CCDC39, MPHOSPH8, NUS1, MAP3K12, KCNK12, ZDHHC17, MTFMT, GPR158, PTPRS, TCOF1,
DYRK3, MLXIPL, SESTD1, SPDYE1, CPXM2, GOLM2, MSRB3, PPP1R15A, AGTR1, FGGY, TNKS2, SIAH2, DMKN, STYXL1, RABGGTB, RPL22, ZNF518A, ATMIN, RGN, ANOS1, DHX29, CIAO2B, CDH20, MED26, VENTX,
ZNF541, LTA, ABCA5, FAM168B, UGT1A7, GNL1, PGR, NCEH1, ZNF397, LMAN1L, RBCK1, PRSS57, CAND1, TRIM37, ATP1A3, KCNJ2, RPS6KA2, SLTM, SLC35F3, CDC6, KIF2A, PSG3, SF3B4, ABI1, CDHR3,
PDZRN4, ESRRG, SLC71A1, CENPC, SYNC, UNC5A, TMCC1, PHEX, NSD2, STAT6, DBF4, STEAP4, NOBOX, ABCA13, ARHGEF11, ZMAT2, WDR33, PTPRE, TUBA3D, MRTFA, SPIDR, IMMP1L, TMEM59L, IL38, BAZ1A,
ARHGEF26, FHAD1, RBMX, CRYZ, RSRC2, NOXA1, NPBWR2, MSL2, NDST2, MTTP, MCMDC2, IRX5, IKBKE, KCNQ3, ZNF608, TTLL6, ASB15, TBC1D3P2, PIP4P1, DRP2, CDH3, ENDOV, PDZD8, FBXL6, NEXN,
PPP4C, CTSH, FGF14, OPN4, POU5F1B, CD27, CNBD1, SAFB, CRTAC1, PLA2G4D, FOXN3, NPY5R, RIPOR1, ANGEL2, SRSF6, ESAM, GPR31, HSPA9, TAF4B, WIPI1, SLC16A6, TMEM237, NWD2, DLGAP1, CFHR5,
CTDSP1, TPSG1, STK40, TNNI3K, SFRP2, ADAMTS4, SMPDL3B, SLC4A1, GATA3, RGL1, DNASE2, TRMU, IQGAP3, WIZ, CDK15, CLOCK, TRAP1, NAA80, USP47, ATP11C, B4GALT4, ATXN2, STX19, ZMIZ1, PATZ1,
ZNF644, CHERP, TMEM68, SMYD3, ZC3H6, MLH1, FGA, USP17L2, PBX2, DEGS2, SIGLEC1, PKD1L1, TTLL5, UMOD, ZNF662, CD14, SH2D4A, SDCBP, PLAA, CAMSAP2, ADAR, HCN2, NUCB2, IRF6, PIGO,
FOXJ2, KTN1, DMXL2, XKR3, PCM1, SLC9B1, OR56A3, N4BP3, NTSR2, BCHE, MYOCD, NCOA2, FAT1, RUFY1, SNRNP200, IL12B, TCTN2, ZNF253, THBS2, OR10G4, KRT12, ZNF416, CLCA1, RNF17, PLEKHB2,
RSBN1L, CPNE2, KLRG2, HDAC6, MCAM, TIAL1, ZNF766, RHOXF2, AFM, ZNF804A, MAP7D1, CCR6, RUBCN, HMGCLL1, CYTH3, GRM6, RARG, SLCO1B1, PMS2, HOXD11, KCNS3, SMARCA1, ADGRL2, CAMSAP3, AMPD1,
ALAS1, EHD3, NBPF10, NIBAN3, DPP8, KIR3DL3, USP42, IGFLR1, FOCAD, COQ8B, CENPH, NPHP3, PKP4, GRIA1, LAMB4, CCDC73, DDX41, RPS6KA1, UCKL1, TRIM55, GATA6, IGF2, ZNF526, CASP14, KCTD18,
OR10J3, PCDHGA5, NLRP2, ENAM, CADPS2, ZNF41, SERPINB10, HPSE, FCRL4, TSLIG3A, ARID4A, PHF21A, GLRB, PRRT1, CLIP3, MAGI1, MS4A4E, ATG4D, PSD, SLC36A2, SLC38A4, MARCHF4, SLC22A20P, TRPM4, MAGEA6,
KIF4B, MAK, ZNF835, FASTKD2, AKAP7, KRT4, DDX60, HECA, OMP, FZD1, IL2, DACH2, CRYBB3, PYROXD2, UGT2A1, ZNF35, ARSL, DUSP21, LRP3, SYMPK, ACAA2, ZDHHC20, POPDC1, TMEM132D, FHOD3,
AOX1, ZCCHC24, PACS2, DNAJC10, SGTA, CDKL5, PIK3C2A, BRPF3, IRS4, ZCRB1, KIF9, CCDC74B, UGT3A1, LMX1A, TACR3, MEIS2, EVPL, ALPG, SKIL, TMEM130, TMEM178A, MTM1, KLHDC8A, NT5C3B, TNRC18,
ZNF600, ZBP1, USP39, ALCAM, SH3D19, NUP62CL, PTPRG, HELB, SEC14L4, CAPN3, TPK1, PPP4R3B, BMP10, ANKRD11, ZNF844, CEP55, LRRC63, SACK1B, HAP1, XIRP1, HACD2, OLIG2, ZC3H12C, HMBS, RAI14,
GPR108, REL, SEMG2, UBA2, ZNF808, PGD, SLC10A3, DNAJA1, NDST4, ATXN1, TGFBR1, ASB13, FLOT1, ZNF772, ATP8A1, BAIAP3, CNTN3, ZNF229, APPL1, MICU1, ZNF793, USP20, STK3, IL1A, CCDC30,
ZNF638, NFAT5, DONSON, ANKIB1, OR8D2, PLSCR1, CTIF, PYGO1, IDNK, ILKAP, RP1L1, AIFM2, MPV17L2, OR9A4, APBA2, ZNF619, MECOM, ANKRD20A4P, PTPN13, SSC4D, OR51D1, ABL2, BLOC1S1, RSPH4A, OR5V1,
DCBLD2, TMOD4, COMMD3, ZC3H12B, EXD1, PDZD4, ORMDL3, SPEM1, SEC14L1, TMEM175, CHRNA6, SLC25A31, HCFC1, LAMC2, COMP, PIGA, ARHGAP31, DTL, LGR5, ELOVL4, ZNF18, PTPRZ1, MAP3K15, ELAC2, TEKT3,
ACAD11, NRXN1, MARK2, UNC5B, SLC4A1AP, LHX9, NUP214, SIPA1L2, ASH1L, FKBP5, GRIK5, SMARCD3, CCDC15, HADH, ADAM12, USP19, SP140, WDR27, PIBF1, SHCBP1L, SPINK5, KLHL18, EPAS1, E2F7, ZNF395,
DNAJB13, SERPINI2, VGLL3, MYMK, GPATCH11, HTR1A, CCDC158, ABCB10, ESF1, ZNF284, SALL4, MADD, TEX11, ZNF513, ARHGEF40, TMEM132C, VPS26C, GFI1B, IQSEC3, OLFML3, PCF11, SACK1H, AP2A1, PRAME, UGT2B4,
DDX31, LIMS1, FBH1, PRSS27, IFNA4, POLR1E, MSH6, ARFGAP3, HOXC13, IVNS1ABP, QSER1, ZSCAN32, PINK1, RECQL4, USHBP1, MAP1A, CCNJL, SLC26A7, ARMC3, ZZEF1, DGAT2, IFT52, LRCH1, MASP2, FGFR4,
MMP20, USP6NL, FARP2, RWDD2B, UBE2W, FAM47A, F10, RYR1, NCAPG2, YME1L1, CHD7, ELL, NBEA, OR13C8, OAF, FHIP2B, ZNF107, DDIT4L, AJAP1, COG7, GABRG3, ZNF699, RIC1, GAS2, ANKS6,
SNRK, CRYM, KLC2, ACTBL2, EDA2R, UBXN8, SUSD6, DOP1B, MYT1L, FBXO40, BHMT, MOB2, SGSM3, USP6, TAS1R3, PCDHGC3, MTMR11, GDF9, TAS2R5, GBP7, CIAO1, KCNT2, ZNF232, CERK, FEZ2,
GJD4, ZNF556, GPR135, PLTP, MYH3, NCS1, GPR19, CDH9, PIK3AP1, CHEK1, RASIP1, PTK2, ZNF474, RPS9, HPDL, HYDIN, NIPSNAP3B, WRAP53, GRIPAP1, RCOR3, PCDHGA3, LRWD1, WDR75, CPN2, IL4R,
ITGB7, TM7SF3, NFE2L3, CARNS1, H3C11, DNAAF11, LAPTM4B, LZIC, KRABD1, TMEM200A, TTC16, IDO1, ARHGEF15, MEMO1P1, HELLS, ASB3, MDC1, ADAMTS3, NLRC4, CDC42BPA, FREM1, PACC1, INPP5K, DENND2A, MAP3K6,
CEBPE, TAS2R40, SPINT1, TMSB4X, DHX33, OTOA, CNEP1R1, BABAM2, AASDH, OR5AP2, TMEM60, SHROOM4, CLCA2, CPSF1, HHIP, PLD4, DNAJC2, RASSF4, HDDC2, IRGC, PSMG2, RNASEK, MEGF10, CAPN10, PDE1C,
ARL10, RSPH6A, G3BP2, CUX2, CIP2A, ETFDH, SPTBN4, FAM110A, TFEB, TRIM51, KDM4B, FAM135A, PCDH19, FREM3, SYNJ2, USP48, DNAAF1, TENT5C, CDC5L, PRDM14, RGS17, CYP26B1, FRAS1, RPS27A, DNMT3B,
NTNG1, MED25, SHROOM2, SLC25A4, RFPL4B, GDI2, STAB2, MUC2, ZNF517, TENT4B, FBXO11, BCAT1, PHGDH, SLC25A43, PTCHD3, PRR5L, TNKS, GNAT1, H2AC17, PWWP2B, ACTN1, PTPN6, DMD, UGT1A4, LONP1,
MAGEE2, SLC6A16, MTUS1, XRRA1, KLHL24, SPAG17, FNIP2, HSDL1, PEX1, ACTN3, LGALS9B, VPS8, BICDL2, ZNF709, COPG1, UBE3B, IMPDH2, ZNF586, ITIH5, NIN, RFFL, LMBRD2, CDCP1, PTGIS, RSPRY1,
SHC1, SLCO1B7, RBM20, CD72, RYR2, GPR101, ABCB7, PSG11, FCRLB, PEAK1, NRXN3, RUSC2, MUC19, ADGRD1, DGKQ, VSIG2, CHP2, TSGA10, KIF6, STARD13, MS4A10, ASCC2, CCDC57, FRMPD2, PRX,
ADCK2, ZNF335, ENOX1, PXDN, ENTHD1, PJVK, PAQR3, AGBL2, PAPPA2, ANKK1, DMBT1, WDR54, ULBP2, MAPK12, PLXNB3, JSRP1, ZHX1, ZBTB45, ZNF136, LIAS, CORO7, DAB2, IL1RAPL1, ZNF551, SPECC1,
PCDH12, INSRR, RXFP3, LRR1, XKR9, FRK, PABPC4L, LRRC19, DENND10, KHDRBS2, WFDC2, EPHB4, WNT9A, ZFX, ABHD12, NBN, CCDC78, FAM3D, CHPF, BTN1A1, OTUD4, NPTX2, TP53I11, CITED2, SLCO1B3
